Phenotype: edematous pharyngeal region
Species: Xenopus laevis
Database: Xenbase phenotype annotations
Description: Abnormal accumulation of fluid in pharyngeal region.
Identifier: XPO:0141839
Synonyms: edema in pharyngeal region; oedema in pharyngeal region

Genes whose perturbation gives this phenotype (2):
- cav1.L (caveolin 1 L homeolog): morpholino injection PMID:33020520
- cav1.S (caveolin 1 S homeolog): morpholino injection PMID:33020520
